Sodium/calcium exchanger membrane region
Homo sapiens, Enrichr library InterPro Domains 2019

Set type: genes whose proteins contain a domain or belong to a family
Resource: https://www.ebi.ac.uk/interpro/

Genes (9):
SLC24A3, SLC8A3, SLC24A4, SLC8A2, SLC24A2, SLC24A5, SLC24A1, SLC8A1, SLC8B1
